HP_ABNORMAL_GLYCOSYLATION
Homo sapiens, MSigDB 2026.2.Hs, Human Phenotype Ontology

Abnormal glycosylation. An anomaly of a glycosylation process, i.e., a process involved in the covalent attachment of a glycosyl residue to a substrate molecule. [https://orcid.org/0000-0002-0736-9199]

Exact source: HP:0012345

Members (56):
UGGT1 DPM2 GET4 DDOST ATP6V1A ATP6AP2 GORAB ALG13 ALG8 COG8 ALG6 DPM1 STT3A MAGT1 COG2 COG4 COG6 PMM2 DPM3 COG5 COG1 SLC35A2 MPDU1 MPI VMA22
COG3 ALG1 MAN2B2 ALG9 PGM2L1 MAN1B1 SLC39A8 SRD5A3 RFT1 DHRSX ATP6AP1 VMA12 GALNT2 ALG3 CAD PGM1 DOLK MGAT2 DPAGT1 CAMLG STT3B ALG12 EDEM3 SSR4 SLC37A4
ATP6V0A2 COG7 ALG2 B4GALT1 ALG11 ATP6V1E1
